Organism: Rattus norvegicus
Source: Rat Genome Database disease ontology annotations
Evidence codes: ISO sequence orthology

Genes annotated directly (3):
- Ccr2 (C-C motif chemokine receptor 2): ISO PMID:20582977
- Kras (KRAS proto-oncogene, GTPase): ISO PMID:23564351
- Pdgfra (platelet derived growth factor receptor alpha): treatment, ISO PMID:22348015

Disease: myeloid sarcoma
An extramedullary tumor of immature MYELOID CELLS or MYELOBLASTS. Granulocytic sarcoma usually occurs with or follows the onset of ACUTE MYELOID LEUKEMIA.
Identifier: DOID:8683
Synonyms: Chloroma; chloromas; Extramedullary Myeloid Cell Tumor; extramedullary myeloid tumor; Granulocytic Sarcoma; Granulocytic Sarcomas
Parent terms: is a sarcoma; is a hematologic cancer; is a myeloid leukemia
